Set: lung fibroblast
Species: Homo sapiens
Database: Harmonizome dataset TISSUES Curated Tissue Protein Expression Evidence Scores
Set type: tissue
Association: protein-tissue associations by integrating evidence from manual literature curation
Measurement: association by literature curation

Genes (51):
CCKBR, ARL6IP5, LGALS1, CAD, CANT1, TMED4, MIB2, VCAN, GPHRA, CACNA1B, SDC2, SDC4, KDELR1, PLEKHG5, PEDS1-UBE2V1, PTGS1, TIPRL, FERMT2, SFRP1, PSME1, MAVS, ZNF75D, GPHRB, HGF, ZDHHC13,
NDFIP1, CRIPTO, PTP4A3, PTP4A1, ZDHHC17, CC2D1A, NDFIP2, IFNGR2, PPP2R2A, GOLT1B, LRRC8A, FLNC, ADAP1, CACNA1C, SLC35B2, VOPP1, CALD1, MAP1B, DUT, SERPINF1, FAIM2, TWF1, GPC1, USE1, PEDS1,
TMEM184B
